Gene list: MP_DECREASED_ZINC_LEVEL
Species: Mus musculus
Database: MSigDB 2026.2.Mm, Mammalian Phenotype Ontology
Description: reduction in the concentration of zinc in the body
Exact source: MP:0014550

Members (6):
- Ap3b2 (adaptor-related protein complex 3, beta 2 subunit)
- Ap3d1 (adaptor-related protein complex 3, delta 1 subunit)
- Slc39a8 (solute carrier family 39 (metal ion transporter), member 8)
- Cttnbp2 (cortactin binding protein 2)
- Slc30a7 (solute carrier family 30 (zinc transporter), member 7)
- Slc30a3 (solute carrier family 30 (zinc transporter), member 3)
